Organism: Homo sapiens
Source: miEAA, miRTarBase mature

microRNAs (61):
- hsa-miR-1199-5p
- hsa-miR-1273h-5p
- hsa-miR-149-3p
- hsa-miR-221-5p
- hsa-miR-24-3p
- hsa-miR-26b-5p
- hsa-miR-30b-3p
- hsa-miR-30c-1-3p
- hsa-miR-30c-2-3p
- hsa-miR-3122
- hsa-miR-340-3p
- hsa-miR-340-5p
- hsa-miR-3665
- hsa-miR-3689a-3p
- hsa-miR-3689b-3p
- hsa-miR-3689c
- hsa-miR-3714
- hsa-miR-383-3p
- hsa-miR-3913-5p
- hsa-miR-3922-5p
- hsa-miR-3936
- hsa-miR-4284
- hsa-miR-4303
- hsa-miR-433-5p
- hsa-miR-4433a-3p
- hsa-miR-4444
- hsa-miR-450a-1-3p
- hsa-miR-4683
- hsa-miR-4728-5p
- hsa-miR-4736
- hsa-miR-4738-3p
- hsa-miR-4762-3p
- hsa-miR-4768-3p
- hsa-miR-4786-5p
- hsa-miR-4793-5p
- hsa-miR-4794
- hsa-miR-548ao-5p
- hsa-miR-548ax
- hsa-miR-5585-5p
- hsa-miR-5693
- hsa-miR-615-5p
- hsa-miR-6502-3p
- hsa-miR-6513-5p
- hsa-miR-664a-5p
- hsa-miR-6751-3p
- hsa-miR-6779-5p
- hsa-miR-6780a-5p
- hsa-miR-6785-5p
- hsa-miR-6788-5p
- hsa-miR-6799-5p
- hsa-miR-6807-5p
- hsa-miR-6808-5p
- hsa-miR-6827-3p
- hsa-miR-6883-5p
- hsa-miR-6888-5p
- hsa-miR-6893-5p
- hsa-miR-7106-5p
- hsa-miR-7977
- hsa-miR-8073
- hsa-miR-887-5p
- hsa-miR-940

microRNA set: RNF24
